# DNA secondary structure binding

Organism: Bos taurus
Source: Gene Ontology annotations
Aspect: molecular function
Evidence codes: IEA electronic annotation

Binding to a DNA secondary structure element such as a four-way junction, a bubble, a loop, Y-form DNA, or a double-strand/single-strand junction.

Genes annotated directly (2):
- CLSPN (claspin): enables, IEA
- RAD51AP1 (RAD51 associated protein 1): enables, IEA

Further genes annotated to more specific terms (23):
ABL1 BLM GEN1 HAND2 HMGA2 HMGB1 HMGB2 HMGB3 MEN1 MSH2 NEIL3 NR0B1 POT1 RAD18 RAD51B RAD51C RAD51D RECQL4 TIPIN WRN XRCC2 XRCC3 YY1

Identifier: GO:0000217
Parent terms: is a DNA binding
Child terms with annotated genes: four-way junction DNA binding (14); Y-form DNA binding (5); bubble DNA binding (6); minor groove of adenine-thymine-rich DNA binding (2); DNA hairpin binding (1); D-loop DNA binding (5)
